Organism: Homo sapiens
Source: CellMarker 2.0
Tissue: Lung
Condition: normal

Marker genes (1):
- KDR (kinase insert domain receptor): experiment (PMID 35213222)

Cell type: Capillary endothelial cell, Lung
Papers: Identification of kidney injury released circulating osteopontin as causal agent of respiratory failure. Science advances 2022 (PMID 35213222)
